Drugs and their targets in the Therapeutic Target Database (DSigDB)
Organism: Homo sapiens

4-(2-Aminoethyl)benzenesulfonamide: inhibitor of CA4, CA12, CA14
3-AMINOBENZENESULFONAMIDE: inhibitor of CA4, CA12, CA14
Coumarin-3-carboxylic acid: inhibitor of CA4, CA12, CA14
catechol: inhibitor of CA4, CA12, CA2
Phenylphosphonic acid: inhibitor of CA4, CA2
Benzenesulfonamide, 4-amino-3-iodo-: inhibitor of CA6
NSC135784: inhibitor of CA6
4-amino-3-bromobenzenesulfonamide: inhibitor of CA6
4-amino-3-fluorobenzenesulfonamide: inhibitor of CA6
121-30-2: inhibitor of CA6
ST50993685: inhibitor of CA6
4-(2-hydroxyethyl)benzenesulfonamide: inhibitor of CA6
2-hydrazinylbenzenesulfonamide: inhibitor of CA6, CA12
2-Aminobenzenesulfonamide: inhibitor of CA6, CA12, CA14
7-butoxychromen-2-one: inhibitor of CA6, CA12, CA14
4-(hydroxymethyl)benzenesulfonamide: inhibitor of CA6, CA12, CA14
4-Sulfamoylbenzoic acid: inhibitor of CA6, CA12, CA14
7-Propoxy-chromen-2-one: inhibitor of CA6, CA12, CA14
P-TOLUENESULFONAMIDE: inhibitor of CA6, CA12, CA2
4-Hydroxybenzonitrile: inhibitor of CA6, CA12, CA2
AGN-PC-008MPF: inhibitor of CA9
bicarbonate: inhibitor of CA9
4-ethynylbenzenesulfonamide: inhibitor of CA9, CA1
4-azidobenzenesulfonamide: inhibitor of CA9, CA1
CHEMBL435094: inhibitor of CA9, CA1, CA2
phenyl sulfamate: inhibitor of CA9, CA1, CA2
Phenylmethanesulfonamide: inhibitor of CA9, CA1, CA2
phenyldifluoromethanesulfonamide: inhibitor of CA9, CA1, CA2
hydrosulfide: inhibitor of CA9, CA1, CA2
DIBA-1: inhibitor of CA9, CA1, CA2
Sodium anilinomethanesulfonate: inhibitor of CA9, CA12
N-(4-sulfamoylphenyl)pentanamide: inhibitor of CA9, CA12
Sodium N-methylphenylaminomethanesulfonate: inhibitor of CA9, CA12
7-ETHOXYCOUMARIN: inhibitor of CA9, CA12, CA14
4-Acetamidobenzenesulfonamide: inhibitor of CA9, CA12, CA2
7-hydroxycoumarin: inhibitor of CA9, CCND1
.alpha.-Eudesmol: blocker of CACNA1A
Leconotide: blocker of CACNA1B
CHEMBL78017: inhibitor of CACNA1B
GNF-Pf-3464: inhibitor of CACNA1B
